Gene set: regulation of nuclear division (GO:0051783)
Species: Caenorhabditis elegans
Database: WormEnrichr library GO Biological Process AutoRIF Predicted zscore
Set type: genes predicted for the term from their co-expression with genes already linked to it

Genes (200):
aap-1, abi-1, act-2, aka-1, ani-1, apr-1, ari-1.4, athp-1, athp-2, bltp-2, brf-1, C08F8.3, C27C12.3, C27D9.1, C32D5.10, C49F5.6, C50B6.3, C50E3.5, C50F2.2, cbd-1, cdc-25.1, ced-3, ced-9, cfp-1, citk-2,
cpb-3, cpg-1, crml-1, cyk-4, D1044.6, daf-18, dcap-2, deps-1, dna-2, dnj-5, dnsn-1, dog-1, drsh-1, dscc-1, dut-1, efl-1, egg-3, emb-5, ergo-1, F19B10.5, F23D12.2, F26G1.1, F31F6.2, F33E11.3, F40F8.11,
F41G3.6, F46B6.5, F48A11.4, F55A12.5, fem-3, fsn-1, gla-3, gld-3, glp-1, gls-1, gon-14, gon-4, gsox-1, H04D03.2, hcp-1, him-1, hira-1, hmp-2, hop-1, hsr-9, icp-1, ifet-1, ima-2, ing-3, isw-1,
jmjd-2, K09E3.7, K12D12.5, kin-4, lag-1, lat-1, lem-3, lem-4, lex-1, lin-36, lin-54, lotr-1, maco-1, marc-3, mbtr-1, mcm-10, mcm-2, mcm-7, meg-1, meg-2, meg-3, meg-4, memi-1, memi-2, mes-1,
mes-4, mex-1, mex-5, mex-6, mig-5, mip-2, mre-11, mtm-3, nasp-2, nefr-1, nemp-1, nmy-2, nos-1, npp-10, npp-14, npp-3, npp-7, npp-8, ntl-2.2, oma-2, oops-1, orc-1, orc-4, par-3, patr-1,
pgap-1, picc-1, pig-1, plk-1, pold-1, pole-1, pos-1, pqn-59, puf-5, puf-6, puf-7, pup-2, rcor-1, rga-3, rict-1, rif-1.1, rmh-1, rnp-8, rsa-2, samp-1, scc-1, scc-3, sel-5, set-14, sgo-1,
sin-3, smc-3, smc-4, smc-6, snpc-1.2, snpc-4, spd-2, spn-4, sqv-5, srgp-1, sumv-1, sun-1, sup-17, sur-2, swsn-7, T11G6.5, T24D1.2, tbc-2, tbp-1, tcab-1, tim-1, tlk-1, top-2, trcs-2, ubr-5,
ulp-2, unc-40, unc-59, unc-71, usip-1, usp-46, vps-39, W03C9.2, W04A8.6, W06B4.1, wago-1, wdr-5.3, wee-1.3, xpo-1, Y119C1A.1, Y24F12A.1, Y43E12A.3, Y48G1C.8, Y50D4C.6, Y77E11A.7, zen-4, zif-1, ztf-8, zyg-11, zyg-9
